Organism: Homo sapiens
Source: Alliance of Genome Resources disease annotations
Evidence codes: IAGP association of genotype and phenotype; IDA direct assay; IEA electronic annotation; IEP expression pattern; IMP mutant phenotype

Associated genes (70):
- ANG (angiogenin): marker, IEP PMID:11299848
- APEX1 (apurinic/apyrimidinic endodeoxyribonuclease 1): implicated, IAGP PMID:18503157 | marker, IEP PMID:19292061
- API5P1 (apoptosis inhibitor 5 pseudogene 1): marker, IEP PMID:10780674
- BCL2L1 (BCL2 like 1): marker, IEP PMID:17311011
- BIRC2 (baculoviral IAP repeat containing 2): marker, IEP PMID:16504151
- BRCA1 (BRCA1 DNA repair associated): implicated, IDA PMID:12773202
- BSG (basigin (Ok blood group)): marker, IEP PMID:18223224
- CASP3 (caspase 3): marker, IEP PMID:18177927
- CCNB1 (cyclin B1): marker, IEP PMID:16614707
- CD55 (CD55 molecule (Cromer blood group)): marker, IEP PMID:9358772
- CDC25A (cell division cycle 25A): implicated, IDA PMID:18299147
- CDC25C (cell division cycle 25C): marker, IEP PMID:15289842
- CDH13 (cadherin 13): implicated, IDA PMID:17548682
- CDK1 (cyclin dependent kinase 1): implicated, IDA PMID:18299147
- EBAG9 (estrogen receptor binding site associated antigen 9): marker, IEP PMID:16112176
- ERBB4 (erb-b2 receptor tyrosine kinase 4): marker, IEP PMID:28042953
- FANCA (FA complementation group A): implicated, IAGP PMID:19012493
- GSTM1 (glutathione S-transferase mu 1): implicated, IAGP PMID:18177825
- GSTT1 (glutathione S-transferase theta 1): implicated, IAGP PMID:18177825
- HLA-B (major histocompatibility complex, class I, B): implicated, IAGP PMID:12543794
- HLA-DPB1 (major histocompatibility complex, class II, DP beta 1): implicated, IAGP PMID:17349874
- HLA-DQB1 (major histocompatibility complex, class II, DQ beta 1): implicated, IAGP PMID:25893807; IAGP PMID:16425277
- HNRNPC (heterogeneous nuclear ribonucleoprotein C): marker, IEP PMID:19319956
- HOXB13 (homeobox B13): marker, IEP PMID:16803519
- HRAS (HRas proto-oncogene, GTPase): implicated via orthology, IEA based on Ras85D (Dme)
- HSPA8 (heat shock protein family A (Hsp70) member 8): marker, IEP PMID:21137014
- IGF1R (insulin like growth factor 1 receptor): implicated via orthology, IEA based on InR (Dme)
- IL10 (interleukin 10): marker, IEP PMID:9541628
- IL1B (interleukin 1 beta): implicated, IAGP PMID:25893807
- INSR (insulin receptor): implicated via orthology, IEA based on InR (Dme)
- INSRR (insulin receptor related receptor): implicated via orthology, IEA based on InR (Dme)
- KDM3A (lysine demethylase 3A): implicated, IMP PMID:23492365
- KMT2A (lysine methyltransferase 2A): implicated, IMP PMID:22926525
- KMT2E (lysine methyltransferase 2E (inactive)): implicated, IMP PMID:25172963
- KRAS (KRas proto-oncogene, GTPase): implicated via orthology, IEA based on Ras85D (Dme)
- MAP2K3 (mitogen-activated protein kinase kinase 3): implicated, IMP PMID:20980434
- MAP2K6 (mitogen-activated protein kinase kinase 6): implicated, IMP PMID:20980434
- MDC1 (mediator of DNA damage checkpoint 1): marker, IEP PMID:21853275
- MED4 (mediator complex subunit 4): marker, IEP PMID:19911042
- MIR152 (microRNA 152): marker, IEP PMID:30131089
- MIR21 (microRNA 21): marker, IEP PMID:32256824
- MMP1 (matrix metallopeptidase 1): implicated, IAGP PMID:14550952
- MMP13 (matrix metallopeptidase 13): marker, IEP PMID:17243165
- MTHFR (methylenetetrahydrofolate reductase): implicated, IAGP PMID:27771518
- NDUFS6 (NADH:ubiquinone oxidoreductase subunit S6): implicated, IAGP PMID:18559093
- NOTCH1 (notch receptor 1): implicated via orthology, IEA based on N (Dme)
- NOTCH2 (notch receptor 2): implicated via orthology, IEA based on N (Dme)
- NOTCH2NLB (notch 2 N-terminal like B): implicated via orthology, IEA based on N (Dme)
- NOTCH2NLR (notch 2 N-terminal like R): implicated via orthology, IEA based on N (Dme)
- NOTCH3 (notch receptor 3): implicated via orthology, IEA based on N (Dme)
- NRAS (NRAS proto-oncogene, GTPase): marker, IEP PMID:14984964 | implicated via orthology, IEA based on Ras85D (Dme)
- PGM3 (phosphoglucomutase 3): marker, IEP PMID:508567
- PRKN (parkin RBR E3 ubiquitin protein ligase): marker, IEP PMID:28631565
- PTK2 (protein tyrosine kinase 2): marker, IEP PMID:16638855
- PTPN11 (protein tyrosine phosphatase non-receptor type 11): marker, IEP PMID:18543080
- PTPN6 (protein tyrosine phosphatase non-receptor type 6): marker, IEP PMID:18543080
- RASSF1 (Ras association domain family member 1): implicated, IDA PMID:18608185
- SF3B4 (splicing factor 3b subunit 4): implicated, IMP PMID:35853859 | marker, IEP PMID:35853859
- SMAD2 (SMAD family member 2): implicated, IAGP PMID:12894231
- SMAD4 (SMAD family member 4): marker, IEP PMID:12894231
- SOS1 (SOS Ras/Rac guanine nucleotide exchange factor 1): marker, IEP PMID:27581326
- SPAG5 (sperm associated antigen 5): marker, IEP PMID:35853859
- TAP1 (transporter 1, ATP binding cassette subfamily B member): implicated, IAGP PMID:18248301; IAGP PMID:12648582
- TAP2 (transporter 2, ATP binding cassette subfamily B member): implicated, IAGP PMID:12648582; IAGP PMID:18248301
- TIMP4 (TIMP metallopeptidase inhibitor 4): marker, IEP PMID:15816637
- TNF (tumor necrosis factor): implicated, IAGP PMID:19823053
- TNFRSF10A (TNF receptor superfamily member 10a): implicated, IMP PMID:16271751
- TP73 (tumor protein p73): implicated, IAGP PMID:30420492
- XRCC1 (X-ray repair cross complementing 1): implicated, IAGP PMID:18851872
- ZFHX3 (zinc finger homeobox 3): marker, IEP PMID:11812077

Shown not to apply (1):
- FANCA : not implicated, IAGP PMID:21543111

Further genes annotated to more specific terms (37):
- ADAR (adenosine deaminase RNA specific)
- BAG1 (BAG cochaperone 1)
- BAK1 (BCL2 antagonist/killer 1)
- BAX (BCL2 associated X, apoptosis regulator)
- BRIP1 (BRCA1 interacting DNA helicase 1)
- CCL22 (C-C motif chemokine ligand 22)
- CCND3 (cyclin D3)
- CCR4 (C-C motif chemokine receptor 4)
- CD82 (CD82 molecule)
- CD9 (CD9 molecule)
- CSF1R (colony stimulating factor 1 receptor)
- EFEMP2 (EGF-like fibulin extracellular matrix protein 2)
- ERAP1 (endoplasmic reticulum aminopeptidase 1)
- FGF7 (fibroblast growth factor 7)
- FGFR3 (fibroblast growth factor receptor 3)
- FOS (Fos proto-oncogene, AP-1 transcription factor subunit)
- FOSL1 (FOS like 1, AP-1 transcription factor subunit)
- FOXP3 (forkhead box P3)
- H19 (H19 imprinted maternally expressed transcript)
- MGMT (O-6-methylguanine-DNA methyltransferase)
- MIR31 (microRNA 31)
- PDPN (podoplanin)
- PTGS1 (prostaglandin-endoperoxide synthase 1)
- SMAD3 (SMAD family member 3)
- SPARC (secreted protein acidic and cysteine rich)
- SPINK1 (serine peptidase inhibitor Kazal type 1)
- STK11 (serine/threonine kinase 11)
- TFF1 (trefoil factor 1)
- TFRC (transferrin receptor)
- TIMP2 (TIMP metallopeptidase inhibitor 2)
- TK1 (thymidine kinase 1)
- TMBIM6 (transmembrane BAX inhibitor motif containing 6)
- TNFRSF4 (TNF receptor superfamily member 4)
- TNFSF4 (TNF superfamily member 4)
- TP53 (tumor protein p53)
- TSG101 (tumor susceptibility 101)
- TYMP (thymidine phosphorylase)

Disease: cervical cancer
A female reproductive organ cancer that is located in the cervix.
Identifier: DOID:4362
Synonyms: cancer of cervix; cancer of the cervix; cancer of the uterine cervix; cervix cancer; cervix cancers; cervix uteri cancer
Parent terms: is a uterine cancer; is a Uterine Cervical Neoplasms
Child terms with annotated genes: cervix carcinoma (44)
